Gene list: glycophagy (GO:0061723)
Species: Drosophila melanogaster
Database: FlyEnrichr library GO Biological Process 2018
Set type: genes annotated to a Gene Ontology biological process

Genes (11):
- Atg2 (Autophagy-related 2)
- Atg16 (Autophagy-related 16)
- Glys (Glycogen synthase)
- Atg18a (Autophagy-related 18a)
- Atg3 (Autophagy-related 3)
- Atg17 (Autophagy-related 17)
- Atg5 (Autophagy-related 5)
- Atg9 (Autophagy-related 9)
- Atg12 (Autophagy-related 12)
- Atg6 (Autophagy-related 6)
- Atg1 (Autophagy-related 1)
